GO term: tRNA dimethylallyltransferase activity
Species: Rattus norvegicus
Database: Gene Ontology annotations
Description: Catalysis of the reaction: adenosine(37) in tRNA + dimethylallyl diphosphate = N(6)-dimethylallyladenosine(37) in tRNA + diphosphate.
Identifier: GO:0052381
Synonyms: dimethylallyl-diphosphate:tRNA dimethylallyltransferase activity; tRNA N6-adenosine-37 dimethylallyltransferase activity
Parent terms: is a transferase activity, transferring alkyl or aryl (other than methyl) groups; is a catalytic activity, acting on a tRNA
Aspect: molecular function
Evidence codes: IBA biological aspect of ancestor; IEA electronic annotation; ISO sequence orthology

Genes annotated directly (1):
- Trit1 (tRNA isopentenyltransferase 1): enables, IEA; IBA; ISO
